Organism: Homo sapiens
Source: Probes & Drugs

Targets (7):
- AURKB (aurora kinase B): biochemical pActivity 6.88
- CCNE1 (cyclin E1): cellular pActivity 6.94
- CDK2 (cyclin dependent kinase 2): cellular pActivity 6.94
- JAK1 (Janus kinase 1): cellular pActivity 7.54
- JAK3 (Janus kinase 3): cellular pActivity 5.08
- SYK (spleen associated tyrosine kinase): biochemical pActivity 8.7
- TYK2 (tyrosine kinase 2): biochemical pActivity 4.55

Compound: PD127928
